TBA (M174)
Homo sapiens, Blood transcription modules (Li and others, 2014)

Genes (24):
- ANP32E (acidic nuclear phosphoprotein 32 family member E)
- AP5M1 (adaptor related protein complex 5 subunit mu 1)
- BMI1 (BMI1 proto-oncogene, polycomb ring finger)
- BZW1 (basic leucine zipper and W2 domains 1)
- CCNC (cyclin C)
- CUL5 (cullin 5)
- EED (embryonic ectoderm development)
- MATR3 (matrin 3)
- MDFIC (MyoD family inhibitor domain containing)
- MORF4L2 (mortality factor 4 like 2)
- PANK3 (pantothenate kinase 3)
- PCNP (PEST proteolytic signal containing nuclear protein)
- RNF138 (ring finger protein 138)
- RNF6 (ring finger protein 6)
- SACM1L (SAC1 like phosphatidylinositide phosphatase)
- SEC63 (SEC63 protein translocation regulator)
- SELENOF (selenoprotein F)
- SMARCA5 (SNF2 related chromatin remodeling ATPase 5)
- SRP9 (signal recognition particle 9)
- TMX1 (thioredoxin related transmembrane protein 1)
- TNFAIP8 (TNF alpha induced protein 8)
- TSN (translin)
- ZBED5 (zinc finger BED-type containing 5)
- ZBTB11 (zinc finger and BTB domain containing 11)
